Organism: Mus musculus
Source: Enrichr library KOMP2 Mouse Phenotypes 2022
Set type: genes associated with a phenotype
Resource: https://www.mousephenotype.org/

Genes (80):
Anxa1, Aplnr, Asb4, Atp2b1, Bpifa2, Btbd17, Calcb, Casc3, Caskin1, Ccdc198, Cd300e, Cdk9, Cdkn1a, Cgnl1, Chrnb2, Creb3, Crybb3, Cst9, Dpyd, Ecscr, Egfl8, Epha6, Gal3st1, Gas2l1, Gata2,
Gbgt1, Gdap1, Gipc3, Gja10, Gpr65, Gprc5b, Gpx1, Grin3a, Hectd2, Il20rb, Katna1, Katnip, Kcnj3, Kcnk18, Kiss1r, Klhl1, Lamp3, Lamtor1, Lrit3, Lrrc17, Meak7, Mfsd2a, Mmachc, Ms4a3, Nhlh2,
Nos3, Paqr8, Pcnp, Pdik1l, Pebp1, Peli3, Phf19, Plekha8, Prkab1, Ranbp2, Rbm22, Rgcc, Sacm1l, Sgpl1, Slc25a18, Slc6a14, Slitrk1, Spink2, Ssbp2, Tdrp, Tmem106b, Tmem174, Tmem74, Tst, Ube2j2,
Ulk3, Vti1a, Xk, Zc3h4, Zfhx2

Gene set: Abnormal Epididymis Morphology (MP:0002631)
